Set: hsa-miR-140-5p
Species: Homo sapiens
Database: Harmonizome dataset TargetScan Predicted Conserved microRNA Targets
Link: http://www.targetscan.org/cgi-bin/targetscan/vert_70/targetscan.cgi?mirg=hsa-miR-140-5p
Set type: microRNA
Association: target gene-microRNA associations predicted using conserved miRNA seed sequences
Measurement: association by computational motif search

Genes (340):
LCOR, SNX2, BACH1, TSSK2, YOD1, MMD, SEL1L, NFE2L2, C1R, EGR2, GPR161, LAMP2, FGF9, LRP4, SNX16, WASF1, NLK, ZNF800, KATNBL1, STK3, RALA, CORO2A, ADAM10, AMER2, DOK4,
ABCB10, PSRC1, DCLRE1C, RNF19A, TM7SF3, ANKRD12, TSPAN12, SLC44A2, NCSTN, SRCAP, FAM199X, KAT2B, TNN, ARHGAP19, HEY1, MSMP, SEPTIN2, SBDS, FNDC5, LAMC1, TRAK1, TMEM260, LYSMD3, SNTB2, KLHL5,
PPTC7, CAPN1, BAG2, NCKAP1, BMP2, WDFY3, DTD1, TLR4, MARS2, RGMB, WNK4, AASS, FBXO45, FCHO2, PALM2AKAP2, BCL2L1, MICAL3, TFRC, ZNF652, HAND2, TTYH2, CMTM6, TGFBR1, ANO6, EPB41L2,
ERC2, HNRNPH3, GALNT16, ELAVL2, CELF1, PSMF1, TMEM123, GYS1, NFYA, CEP63, SIAH1, ADGRL2, OTULINL, SNX27, NUMBL, EAF1, ZKSCAN5, MED13, IGFBP5, YES1, KBTBD2, BCL11A, RBM39, LDLR, STRADB,
HDAC7, SCRN1, RAB10, TMEM115, PAX9, MIPOL1, PITX2, PDGFRA, OGT, UBR5, IGF2BP1, KIF1B, DPYSL2, RHOU, GNG12, TTK, CYTH2, SMURF1, TSC22D2, SLC41A2, ACACA, CELF2, EEIG1, ERBIN, GLI3,
BAZ2B, ZNF827, NPR3, PLEKHG3, SATB2, CCNYL1, ERLEC1, CTSV, NID1, BCL9, PRRG1, FOXP2, WBP1L, FEN1, HSPA13, GALC, SYNJ1, RFX7, PRR14L, PPP1CC, MARK1, FBN1, SMOC2, EIF4G2, SLC30A5,
OSBPL6, SBNO1, C6orf47, KLF9, NAALADL2, UBXN7, ATG14, ADCY6, AFTPH, PPEF2, FAM222A, GLRX5, BIRC6, LSM14B, VEZF1, MAGI2, ADAM9, METTL8, NUCKS1, CLIC2, MNS1, FSHB, STC2, FLRT2, SHROOM3,
SYS1, MOB3A, UBE2V1, ARL15, PEDS1-UBE2V1, ABCA1, OSTM1, NDRG3, GIT1, RAP1B, CERCAM, ACSL6, RC3H1, JAG1, IPPK, AP2B1, DAG1, FOXN2, TPCN1, PURB, SLC38A2, SLC71A1, ATP11A, B3GNT1, PAFAH1B2,
ADAMTS6, FXR1, NCEH1, MYH9, TMEM98, TEAD1, DUOX2, MID2, FECH, CADM3, FKBP4, GPR85, GLUL, NEK7, VEGFA, RALGPS2, PTP4A3, SLF2, ZHX1, SOX4, CREB3L1, HDAC4, TAF9B, PSEN1, SULF2,
CROT, ITIH5, RALGPS1, SUSD6, ZBTB41, CTCF, PHACTR2, MGAT1, KLF6, ZC3HAV1, MYO10, TPGS2, MACF1, NFAT5, LIFR, ARFIP2, CDK17, CDYL, PABPC1L2B, AKIRIN2, TMEM200B, PGP, ZNF710, DENND2B, RLIM,
NAA20, KLK10, PIN1, PPP1R9A, ANKFY1, OLIG2, IGSF3, TMEM50A, PPP2R3A, PTBP3, WNT1, BCL2L2, DCUN1D3, GDAP1, IFFO2, RIC8B, GPD1L, AMER1, SULF1, CEMIP, PARD6B, DUSP16, RBBP4, PTP4A2, SLC2A1,
PPP1R12A, CUL3, RFFL, NCS1, PRSS23, TTYH3, ACTL10, IPO7, LRAT, MIER3, MTPN, BBC3, CRTC3, PGAP3, FADS1, HS2ST1, DLGAP1, EXTL1, TBC1D22B, LHFPL2, FBN2, RNF169, ST3GAL1, VCPIP1, PLOD1,
BEND4, ADAMTS5, RPS6KA3, RPS6KA6, PBRM1, MEF2D, SPRED1, CCDC85C, SGSM1, SLC6A6, GNA13, CALU, ZYG11B, SLC39A9, GUCD1, TP53INP1, STRN, FKBP5, DNM3, SOCS7, CDKN2B, DLG2, MAPK1, DCAF17, TENT5A,
ANKRD52, CACNA1C, CREB1, ERBB4, SAP30L, TANC2, BTBD7, SPRY4, ORC4, GPR107, MPP2, NUFIP2, IGF1R, PAX6, NDST1
